Organism: Bos taurus
Source: Gene Ontology annotations
Aspect: cellular component
Evidence codes: IBA biological aspect of ancestor; IEA electronic annotation

Genes annotated directly (1):
- SUZ12 (SUZ12 polycomb repressive complex 2 subunit): part of, IBA; IEA

Genes annotated directly: part of, IEA (7):
BAHD1, EED, RRP8, SIRT1, SMARCA5, SUV39H1, YY1

Further genes annotated to more specific terms (3):
RB1, TASOR, TASOR2

GO term: chromatin silencing complex
Any protein complex that mediates changes in chromatin structure that result in transcriptional silencing.
Identifier: GO:0005677
Parent terms: is a nuclear protein-containing complex
Child terms with annotated genes: eNoSc complex (3); chromatin lock complex (1); HUSH complex (1); HUSH2 complex (1)
